Organism: Homo sapiens
Source: TFLink, small-scale evidence

Targets (9):
- NCAM1 (neural cell adhesion molecule 1): inferred by curator [TRRUST]; PMID 16406048, 29087512, 19485921
- TP53 (tumor protein p53): inferred by curator [TRED, TRRUST]; PMID 17202159, 8521821, 29087512
- SFRP2 (secreted frizzled related protein 2): inferred by curator [TRED]; PMID 17202159
- WT1 (WT1 transcription factor): inferred by curator [TRED, TRRUST]; PMID 9916932, 9738017, 9178767, 17202159, 29087512
- GCG (glucagon): inferred by curator [TRED]; PMID 17202159
- ERBB2 (erb-b2 receptor tyrosine kinase 2): inferred by curator [TRRUST]; PMID 10991938, 29087512
- L1CAM (L1 cell adhesion molecule): inferred by curator [TRRUST]; PMID 21880579, 29087512
- ADAM10 (ADAM metallopeptidase domain 10): inferred by curator [TRRUST]; PMID 21880579, 29087512, 21876729
- ETS1 (ETS proto-oncogene 1, transcription factor): inferred by curator [TRED]; PMID 17202159

Transcription factor: PAX2 (paired box 2)
